# Non-integrin membrane-ECM interactions

Organism: Rattus norvegicus
Source: Reactome, Enrichment Map gene sets
Note: members projected from human orthologs

Genes (37):
- Sgcg (sarcoglycan, gamma)
- Sgca (sarcoglycan, alpha)
- Utrn (utrophin)
- Prkca (protein kinase C, alpha)
- Sdc2 (syndecan 2)
- Sgcb (sarcoglycan, beta)
- Itgb4 (integrin subunit beta 4)
- Sgce (sarcoglycan, epsilon)
- Dtna (dystrobrevin, alpha)
- Itgb1 (integrin subunit beta 1)
- Sntb1 (syntrophin, beta 1)
- Itgav (integrin subunit alpha V)
- Dtnb (dystrobrevin, beta)
- Sdc3 (syndecan 3)
- Dag1 (dystroglycan 1)
- Agrn (agrin)
- Tgfb1 (transforming growth factor, beta 1)
- Sspn (sarcospan)
- Sntg2 (syntrophin, gamma 2)
- Dmd (dystrophin)
- Lama4 (laminin subunit alpha 4)
- Ddr1 (discoidin domain receptor tyrosine kinase 1)
- Itgb5 (integrin subunit beta 5)
- Snta1 (syntrophin, alpha 1)
- Itga2 (integrin subunit alpha 2)
- Sdc1 (syndecan 1)
- Drp2 (dystrophin related protein 2)
- Itgb3 (integrin subunit beta 3)
- Ddr2 (discoidin domain receptor tyrosine kinase 2)
- Itga6 (integrin subunit alpha 6)
- Sgcd (sarcoglycan, delta)
- Megf6 (multiple EGF-like-domains 6)
- Sgcz (sarcoglycan zeta)
- Vtn (vitronectin)
- Sntb2 (syntrophin, beta 2)
- Fgf2 (fibroblast growth factor 2)
- Sdc4 (syndecan 4)

Identifier: 10186181
